Disease: spinocerebellar ataxia 46
Species: Xenopus tropicalis
Database: Alliance of Genome Resources disease annotations
Description: An autosomal dominant cerebellar ataxia that has material basis in heterozygous mutation in the PLD3 gene on chromosome 19q13.
Identifier: DOID:0080288
Synonyms: autosomal dominant spinocerebellar ataxia 46 with sensory axonal neuropathy; PLD3-related condition; SCA46
Parent terms: is a autosomal dominant cerebellar ataxia
Evidence codes: IEA electronic annotation

Associated genes (1):
- pld3 (phospholipase D family member 3): implicated via orthology, IEA based on PLD3 (Hsa)
